# cytoplasmic translation (GO:0002181)

Organism: Caenorhabditis elegans
Source: WormEnrichr library GO Biological Process GeneRIF Predicted zscore
Set type: genes predicted for the term from their co-expression with genes already linked to it

Genes (200):
acy-3, aex-3, afd-1, ajm-1, akap-1, alg-1, apa-2, atgp-1, B0198.3, bam-2, bug-1, C11E4.6, C24A8.6, C34F6.10, camt-1, cbp-1, cdh-1, cdh-9, cfi-1, che-3, clc-8, cpna-5, crb-1, cst-2, ctbp-1,
daf-19, daf-5, ddr-1, ddr-2, deb-1, dep-1, dgk-1, dgn-1, din-1, dip-2, dlg-1, dnbp-1, dyc-1, dyn-1, dys-1, egl-10, egl-19, egl-30, egl-44, egl-8, ephx-1, eps-8, etr-1, exc-7, F07C6.4,
F10G8.8, F14B8.5, F25F8.1, F26F12.3, F28C1.3, F28E10.1, F32B5.7, F33G12.6, F43B10.1, F54C8.6, fdgt-1, fln-2, fmi-1, fmil-1, frm-3, frm-7, gbb-1, gck-4, gfrl-1, gid-2, gldi-9, gogo-1, gpb-1, grk-1, H10E21.5,
H11E01.3, hda-4, hif-1, hlb-1, hlh-30, inx-1, jac-1, jmjd-3.1, jnk-1, jph-1, K05F1.6, K09F5.6, K10C3.4, kin-2, kin-29, klc-2, klp-4, kpc-1, lad-2, ldb-1, let-526, lev-10, lin-14, lin-17, lin-59,
lrch-1, M02E1.1, madd-2, magi-1, max-1, mca-3, mig-38, mig-39, miz-1, mnk-1, mpz-1, mrp-1, myrf-2, ncam-1, nhr-3, nkb-1, nlg-1, nlr-1, nrx-1, olrn-1, pac-1, par-1, pitp-1, plc-1, plx-1,
plx-2, pry-1, ptp-1, ptp-3, R03H10.2, R04E5.8, rbc-1, rga-9, rgs-6, rig-1, rig-3, rpm-1, sad-1, scd-1, sem-4, set-19, shn-1, slo-1, sma-9, smp-1, spc-1, spv-1, sup-12, sup-37, syd-1,
syd-2, syg-1, syg-2, T23F2.2, T28D6.4, tag-278, tax-6, ten-1, tln-1, toca-1, toe-4, tol-1, tpa-1, ttx-1, ttyh-1, tub-2, unc-10, unc-103, unc-13, unc-14, unc-16, unc-2, unc-33, unc-34, unc-36,
unc-44, unc-51, unc-53, unc-70, unc-73, unc-79, unc-82, unc-83, unc-9, vab-1, vab-10, vab-3, W03G11.4, W06H8.6, wdfy-3, wdr-62, Y39G10AR.11, Y43F8C.3, Y54G2A.26, Y64G10A.7, zag-1, zfh-2, zfp-1, ZK287.1, zoo-1
